GO term: alpha-N-acetylgalactosaminide alpha-2,6-sialyltransferase activity
Species: Homo sapiens
Database: Gene Ontology annotations
Description: Catalysis of the reaction: CMP-N-acetylneuraminate + glycano-(1->3)-(N-acetyl-alpha-D-galactosaminyl)-glycoprotein = CMP + glycano-[(2->6)-alpha-N-acetylneuraminyl]-(N-acetyl-D-galactosaminyl)-glycoprotein.
Identifier: GO:0001665
Parent terms: is a sialyltransferase activity
Aspect: molecular function
Evidence codes: IBA biological aspect of ancestor; IDA direct assay; IEA electronic annotation; ISS sequence or structural similarity; TAS traceable author statement

Genes annotated directly (6):
- ST6GALNAC1 (ST6 N-acetylgalactosaminide alpha-2,6-sialyltransferase 1): enables, IDA PMID:16319059; IDA (occurs in intestine; regulates host-mediated perturbation of symbiont process; part of glycoprotein biosynthetic process) PMID:35303419; TAS; IEA; 1 more
- ST6GALNAC2 (ST6 N-acetylgalactosaminide alpha-2,6-sialyltransferase 2): enables, IDA PMID:10742600; IDA PMID:29251719; TAS; IEA; 1 more
- ST6GALNAC3 (ST6 N-acetylgalactosaminide alpha-2,6-sialyltransferase 3): enables, TAS; IBA
- ST6GALNAC4 (ST6 N-acetylgalactosaminide alpha-2,6-sialyltransferase 4): enables, TAS; IBA
- ST6GALNAC5 (ST6 N-acetylgalactosaminide alpha-2,6-sialyltransferase 5): enables, TAS; ISS; IBA
- ST6GALNAC6 (ST6 N-acetylgalactosaminide alpha-2,6-sialyltransferase 6): enables, TAS; ISS; IBA
